Disease: cerebral creatine deficiency syndrome 1
Species: Xenopus tropicalis
Database: Alliance of Genome Resources disease annotations
Description: A cerebral creatine deficiency syndrome that is characterized by mental retardation, severe speech delay, behavioral abnormalities and seizures, has material basis in mutation in the SLC6A8 gene on chromosome Xq28.
Identifier: DOID:0050800
Synonyms: CCDS1; creatine deficiency syndrome 1; creatine deficiency, X-linked; creatine transporter defect; creatine transporter deficiency; SLC6A8-related creatine transporter deficiency
Parent terms: is a cerebral creatine deficiency syndrome; is a Metabolic Brain Diseases, Inborn; is a X-Linked Intellectual Developmental Disorders
Evidence codes: IEA electronic annotation

Associated genes (1):
- slc6a8 (solute carrier family 6 member 8): implicated via orthology, IEA based on SLC6A8 (Hsa), Slc6a8 (Mmu)
